Set: Atorvastatin
Species: Homo sapiens
Database: Harmonizome dataset DrugBank Drug Targets
Description: A dihydroxy monocarboxylic acid that is a member of the drug class known as statins, used primarily for lowering blood cholesterol and for preventing cardiovascular diseases. (Chemical Entities of Biological Interest Ontology, CHEBI_39548)
Link: http://www.drugbank.ca/drugs/DB01076
Set type: drug
Association: protein-drug associations by manual literature curation
Measurement: association by literature curation

Genes (16):
- ABCC1 (ATP binding cassette subfamily C member 1 (ABCC1 blood group))
- ABCC2 (ATP binding cassette subfamily C member 2)
- ABCC4 (ATP binding cassette subfamily C member 4 (PEL blood group))
- ABCC5 (ATP binding cassette subfamily C member 5)
- AHR (aryl hydrocarbon receptor)
- CYP2B6 (cytochrome P450 family 2 subfamily B member 6)
- CYP3A7 (cytochrome P450 family 3 subfamily A member 7)
- DPP4 (dipeptidyl peptidase 4)
- HMGCR (3-hydroxy-3-methylglutaryl-CoA reductase)
- SLCO1A2 (solute carrier organic anion transporter family member 1A2)
- SLCO1B1 (solute carrier organic anion transporter family member 1B1)
- SLCO1B3 (solute carrier organic anion transporter family member 1B3)
- SLCO2B1 (solute carrier organic anion transporter family member 2B1)
- UGT1A1 (UDP glucuronosyltransferase family 1 member A1)
- UGT1A3 (UDP glucuronosyltransferase family 1 member A3)
- UGT2B7 (UDP glucuronosyltransferase family 2 member B7)
